PSG1 (Homo sapiens): relations recorded in curated interaction databases

PSG1 interacts with ACACA (IntAct/BioGRID) [PMID 26186194, 28514442]; ANKRD46 (IntAct/BioGRID) [PMID 26186194, 28514442, 33961781]; ATG7 (BioGRID) [PMID 26186194]; CELSR3 (IntAct/BioGRID) [PMID 28514442, 33961781]; CHUK (IntAct/BioGRID) [PMID 28514442, 33961781]; COL14A1 (IntAct/BioGRID) [PMID 28514442, 33961781]; CPE (IntAct/BioGRID) [PMID 28514442]; EEF1A2 (IntAct/BioGRID) [PMID 28514442, 33961781]; EIF1AX (IntAct/BioGRID) [PMID 28514442]; FAT3 (IntAct/BioGRID) [PMID 28514442, 33961781]; FBLN1 (BioGRID) [PMID 26186194]; FLAD1 (BioGRID) [PMID 26186194]; IKBKB (IntAct/BioGRID) [PMID 28514442, 33961781]; IKBKG (BioGRID) [PMID 33961781]; KLHL25 (IntAct/BioGRID) [PMID 28514442, 33961781]; LAMB2 (IntAct/BioGRID) [PMID 28514442]; LGALS1 (BioGRID) [PMID 26186194]; LRP12 (IntAct/BioGRID) [PMID 28514442, 33961781]; MANEA (BioGRID) [PMID 26186194]; MEGF8 (IntAct/BioGRID) [PMID 28514442, 33961781]; MGRN1 (BioGRID) [PMID 33961781]; NGLY1 (BioGRID) [PMID 33961781]; NID1 (IntAct/BioGRID) [PMID 28514442]; NLGN3 (IntAct/BioGRID) [PMID 25464930]; NPC2 (IntAct/BioGRID) [PMID 28514442].
PSG1 interacts with OGT (IntAct/BioGRID) [PMID 25416956]; PARN (BioGRID) [PMID 26186194]; PC (BioGRID) [PMID 26186194]; PCOLCE2 (IntAct/BioGRID) [PMID 28514442]; PPT2 (IntAct/BioGRID) [PMID 28514442]; PSG3 (IntAct/BioGRID) [PMID 26186194, 28514442, 33961781]; PSG4 (IntAct/BioGRID) [PMID 28514442]; PSG5 (BioGRID) [PMID 26186194]; PSG6 (BioGRID) [PMID 26186194]; PSG8 (IntAct/BioGRID) [PMID 28514442, 33961781]; PSG9 (IntAct/BioGRID) [PMID 26186194, 28514442, 33961781]; SDF2 (IntAct/BioGRID) [PMID 28514442, 33961781]; SDF2L1 (IntAct/BioGRID) [PMID 28514442, 33961781]; SLITRK5 (BioGRID) [PMID 26186194]; SMG6 (IntAct/BioGRID) [PMID 26186194, 28514442, 33961781]; SORL1 (IntAct/BioGRID) [PMID 28514442, 33961781]; STK39 (BioGRID) [PMID 26186194]; TCTN1 (IntAct/BioGRID) [PMID 28514442]; TGFB1 (IntAct) [PMID 25548275]; TUBA4A (IntAct/BioGRID) [PMID 28514442]; TUBB1 (IntAct/BioGRID) [PMID 28514442, 33961781]; TUBB8 (BioGRID) [PMID 26186194]; UBR1 (BioGRID) [PMID 26186194]; USF1 (BioGRID) [PMID 26186194]; USF2 (BioGRID) [PMID 26186194].
PSG1 interacts with UTP14A (IntAct/BioGRID/HPRD) [PMID 16169070].